MKN74 STOMACH
Homo sapiens, Enrichr library Cancer Cell Line Encyclopedia

Set type: genes highly expressed in a cancer cell line relative to other lines
Resource: https://portals.broadinstitute.org/ccle/home

Genes (199):
KPNA4, TSLIG2, FLVCR2, TTBK2, RSRC2, R3HCC1L, ULBP1, CCSER2, GFPT1, GABARAPL1, PXDNL, ZNF564, LOC440173, GRHL1, RIGI, SEC23IP, ELF5, ZNF707, SYNJ1, MAGEB2, EID2, TEF, KRT81, CDKN2AIP, ABCA12,
ZNF74, XK, TRIML2, SLC60A2, WHAMM, EIF2AK2, LRRC47, LOC100507218, MC5R, ZMYM5, ZNF442, SOX15, RNASE7, DAPP1, THAP7, CREB3, FLJ37201, SARS1, RFPL3S, LOC100507605, SPDYA, PPP1R1C, ITCH, RPF2, VGLL1,
LOC100506082, MORN3, COL28A1, CIRSR, PEX3, BRPF3, LOC100129196, RSAD2, LOC100133190, ZNF425, GORASP2, ZNF891, IRF7, RPAP2, GAST, C15orf40, ZNF780A, ZNF571, CREB1, TMOD2, LOC100506342, LGALS13, LOC170425, LOC100507525, WRAP73,
ZNF79, MYRFL, RUBCN, TXNL4B, CSRNP1, IFNL2, CCDC121, KRT23, CRCT1, PER3, LHX4, BCL2L13, TMEM40, RALGAPB, LOC100287813, APLF, GABRR1, BLOC1S2, RCHY1, IFIT2, CRB3, CLDN9, TYW5, PARD6B, STK3,
PTBP2, SLC25A25, GET4, PPCDC, ZNF557, PEX13, PVT1, RAE1, LOC100505525, AMMECR1L, TMEM80, KLHL22, CSTF1, ZNF45, TESK1, LIMK2, PI4KA, PSORS1C2, INSL4, SAMD8, ST20-AS1, HIC2, NHLRC2, LOC100507364, JHY,
LOC728769, VTI1A, LOC100652954, AZI2, ZNF763, GOT1, CSF2RA, RP9, RP9P, TMPRSS13, PP14571, ZBTB49, CPEB3, PEX11G, PRDM16, KRTAP4-1, RBM18, LOC100506622, LOC100507217, FAM209A, ZNF780B, EZHIP, LYPD5, ADAD1, SARNP,
PER1, DNAJB2, NT5DC4, IL36RN, SIRT4, ALOXE3, LZTR1, STAT1, IFNB1, TMEM182, ODAPH, LOC100631378, LOC100506428, CHRNB1, MED15, TMEM52B, CWC22, NOCT, DNAJC27, ZNF597, OLR1, CYB561D1, GRAMD2A, TAF2, LRRC57,
PHLDB3, EDC3, ACTL9, COQ10B, CEP104, ARL5B, SLC35A3, SF3B6, CRKL, SNAP29, GPN2, SLC22A15, INPP5K, RTN4R, ZNF230, ZNF460, LY6S-AS1, MYNN, IFNL1, ZNF750, TINCR, KHDC1L, ZNF283, CHD2
